# TCF4 (transcription factor 4)

Organism: Homo sapiens
Source: ChEA3 tissue library, pancreas
Content: genes co-expressed with the factor in samples of this tissue

Co-expressed genes (299):
RHOJ ACVRL1 TIE1 GAS7 PECAM1 CALCRL CDH5 VWF GPR4 ARHGEF15 PTPRB CLEC14A FLT4 PRRX1 FMNL3 LRRC32 ENG TEK EXOC3L2 RAMP3 PCDH12 CD34 CD93 CXCR4 ZNF521
VASH1 MAP1A S1PR1 SYNPO SPARCL1 CD4 LDLRAD4 ADGRF5 IFFO1 PDGFRB APLNR FBXL7 ESAM TBX2 A2M SFRP4 CCDC102B CHST1 GRAP C1R EBF1 VSTM4 HIC1 GNAQ PLXDC1
ENTPD1 RASL12 GGT5 NOTCH4 DLL4 ROBO4 KCNE4 TMEM119 THY1 TSHZ3 SHE TSHZ2 C1S TMEM204 PDE1B SNRK HEYL CSF2RB PAG1 BBX PDE1A RFTN1 C1QTNF5 PLVAP CREBRF
VPS39 ZMAT1 KANK3 ADGRL4 PODN OLFML2B APOD DIPK2B NUDT3 FMOD THBS4 FILIP1 PMP22 HMCN1 NFIA PRDM1 COL6A2 DSTYK SCN4B SCAPER KDR PURA FGD5 SHROOM4 TMT1A
TNRC6C ARHGAP31 PARP6 COL14A1 BGN SH3PXD2A SEMA3G NTM FOXO1 PRELP FOXN3 CSF1R CLEC1A SECISBP2L FES C7 POU6F1 FBLN5 DTX1 LAIR1 F2RL3 SCARF1 TFEB ADGRA2 HTRA3
TMEM273 KLF13 IGFBP7 NRXN2 ACACB OGN ZBTB47 ANGPTL2 RGS1 EEA1 UNC5B TDRD10 ADAMTS4 EDNRA ARID5A AEBP1 FBLN2 SNED1 MEF2A ARID1B CBX7 PALM2AKAP2 ACKR1 SH2D3C PCOLCE
RBMS3 PHACTR2 GPR155 RASIP1 CCDC149 ZNF542P PDE4B SFRP2 KLF9 GTF2IRD2B MLXIP PRICKLE2 PLEKHG1 LZTS1 CYGB ACAP1 RP3-403A15.5 IL10RA PDZRN3 TNFSF12 GBGT1 FBXW4 SPON2 DCN ZNF423
TNS2 DPT TGFB3 TNS1 CDH19 ATRX EMILIN1 DENND1C COL8A1 ITGAX CBLB APBA1 PARP8 NFIC IGSF6 ARHGAP24 PLEKHO2 HSPA12B C11orf96 ADAMTS10 CALD1 ENPEP LRIG1 ZCCHC24 SETBP1
XPC SPHK1 TMF1 LMO2 SLAMF8 ESM1 ADAMTSL2 RAB27A NCOA1 PIK3R6 ELN AKAP13 ANKRD6 AC255361.1 MT-ATP8 RORA ASPN RASSF5 SNX29 FHL5 KIF26B EFCC1 CLDN5 CAPN3 TMEM100
ZNF862 GUCY1A1 CYTH4 CMAHP PRKG1 BMX ADD1 NOS3 MROH9 GPR183 RGL1 TSPOAP1 CCSER2 BRD10 CTSK LSAMP LILRB1 OLFML1 HLA-DPA1 EZH1 SEPTIN4 HECA INSR ITGA11 COL6A3
BCL6B KIF21B NEFH RASAL3 TACC1 TNXB SVEP1 SOD3 ANKRD12 CAMTA2 MAPKAPK2 CIITA MCTP2 EIF4E3 PTPRM SASH1 MSC ADCY4 PARVG RHOQ HMBOX1 CALHM5 EBF2 MTSS1 RASSF4
ITSN2 MS4A7 PDE2A HLA-DQB1 COL16A1 TSHZ1 FOXO3 IRAG1 PI4KB PELI1 ADAMTS2 LPAR6 STAT5A CD84 KIAA1755 PTPRE CSF3R MTMR10 SYK TTC3 SPECC1L FGD2 C5AR1 COMP
